# GTF3C2 (general transcription factor IIIC subunit 2) (part 1 of 7)

Organism: Homo sapiens
Source: GTRD 20.06
Method: at least one ChIP-seq meta-cluster of the factor in the promoter, -1000 to +100 bp from the transcription start site

Bound genes (17245):
FMR1, LRRC28, EIF3E, CHCT1, PSMD12P1, NHLRC4, KCNG3, TESK2, RNF181, HSPA12A, PMEL, DSCC1, DDX3X, MRPL45, ZNF418, ENSG00000253348, EMP2, ZNF830, SNAP47, ZNF546, CERCAM, KIF3AP1, DAND5, PLA2R1, SC5D,
EEF2K, URAD, ZBTB46, MDH1, CHCHD2P5, PCSK7, RALYL, RNU6-596P, AK2, ASTE1, BRD7P2, ENSG00000237821, DAP-DT, LOC124900277, SURF4, TRA2B, PSIP1, ENTREP2, AC005379.1, ECSIT, STARD7, DPY19L2P1, SLC25A29, IMPDH1, RNA5SP439,
LOC100631243, TMEM231, PGK1, LOC105374655, AKAP12, LINC02757, PUSL1, PTEN, RN7SL272P, ARL2-SNX15, MADCAM1, PLEKHB2, MRGBP, USP28, SEPTIN7P13, IGFN1, SPDYA, PRICKLE1, CENPU, SNORD1A, SLC45A2, NKIRAS1, LINC02704, ZNF793-AS1, ADAMTSL5,
TMEM69, KRT18P24, TMEM79, POLR2D, TUBA3D, SEC61G-DT, COQ8A, SFN, NSD3, RNF213, GALNT11, SYCN, TMEM44, AL591845.1, AL160004.1, LRRFIP1, HSPD1P12, TPP2, POLR1C, LINC01903, SNRK, ENSG00000258376, NCLN, DDX10, IFI27,
GON4L, TMEM229B, DGUOK, RNA5SP220, ENSG00000251107, ENSG00000217825, CCDC136, ENSG00000119812, ENSG00000218283, SMPD4P1, ENSG00000247903, ENSG00000267360, COX6C, GRHL3, DDX41, CCDC120, MIR6775, BNIP2, ALG9, TRIM8, SPEN, GOLGB1, SCN8A, AL136131.3, RPS18,
WIPI1, DGKZ, GPR89P, RAB24, EPHA7, LINC00659, RNF213-AS1, RNU6-980P, CEP43, MED12L, RN7SL424P, CCPG1, AHI1-DT, EPG5, FYRD1, ENSG00000241673, NBEAL2, NUP62, ENSG00000232218, PRSS16, IER5, PSMD11, PLRG1, RPL24P5, EIF1B,
ZNF410, PLEKHH1, TGM5, TCEA2, LRRC8A, SCNN1A, FBXW7, ENSG00000233058, CALN1, PIPSL, KRTAP9-10P, ENSG00000260093, NUP210L, ENSG00000250253, RN7SKP117, COX6CP13, AC005304.3, HLTF, LRRC63, TRIM46, NUDT19, FUNDC2, H2BC15, VSIG10L, ENSG00000188280,
OTUD6B, NPPA-AS1, GALNT6, TM4SF19-AS1, ENSG00000253720, SMPD4BP, HDAC11, LOC124900314, ZNF581, DCAF11, SPATA7, SEPTIN4-AS1, LOC100420532, SMNDC1, ENSG00000239455, ENSG00000231160, SYF2P1, TAP2, ENSG00000225205, ENSG00000213362, NRBF2, SFI1, CYP2B7P, KIAA1958, CAMK2N1,
AGO3, FAM47E, ENSG00000277553, TMEM18, NDUFS5, HOOK1, AC011481.1, ENSG00000259349, RNF13, SQOR, ITGA10, MEIS1, IBA57-DT, TMEM41A, LOC101929998, DPF3, ENSG00000224014, ACE, ITPRIPL2, AC007342.1, RASSF5, DENND5B-AS1, CATSPERT, MTCO3P12, CLCA4-AS1,
MIR618, FCHO2, MIR548Z, KIZ, AC013286.1, ENSG00000258244, NFIA-AS2, ENSG00000255193, DSCAM, GCLM, SPOPL, PRRT3, AC087239.1, ENSG00000261614, MIR3649, FGF17, ERCC6L, IL1R1, RNU6-660P, HMGA2, MIR4502, SNED1, HLA-DPB1, ENSG00000249947, AIFM3,
AC127496.3, GATA6, ARCN1, INHA, CCDC57, GAS2, MARCHF2, NME4, ENSG00000260742, ENSG00000259827, CENPS, NT5C1A, TMEM14B, SCN4B, LINC00964, AKR1D1, TCF7L1, CENPM, PROS1, ITGB1-DT, CNOT6, CRYBB2, SEC24B, ENSG00000235454, SCML2,
TP53BP1, EDC4, AC093010.3, TOM1L2, ENSG00000223495, CLTCL1, ENSG00000234259, UBP1, BIN3, PRDX6, TMEM63A, URGCP, BTG2, MTDH, ZNF865, COX20, FCGR2A, TRAPPC13, TPRA1, SCO2, TEC, ENSG00000258990, ZCCHC10P1, PTDSS2, ENSG00000188086,
HSD17B11, PRDM16, NPY6R, ENSG00000236814, LINC02025, GPATCH3, TMEM132A, AC012513.1, UBE2L3, SP110, TLK1, ENSG00000267334, ENSG00000250727, RIPPLY3, MROH8, RIC8B, RGS18, THEM6, AFDN, PAN2, ZCRB1, NDUFS3, KCNMB3, RN7SKP160, NEDD4L,
AC008149.1, CREB3L2-AS1, LINC00261, NUAK2, IL15RA, AC134772.1, TRBJ2-7, SSR4P1, CAPZB, LINC03057, KMT5B, TEX38, ERBB3, AC244517.9, NEIL2, ENSG00000199880, SNRNP70, ENSG00000251495, ENSG00000250825, ITSN2, ENSG00000260657, C1orf53, MMD, SEC23A, ZDHHC11B,
NME6, NSG2, MIRLET7IHG, MAGI2, AKAP5, ENSG00000251209, RBM25, LOC124904668, AC136443.3, ENSG00000271857, PPFIA2, FDPS, HEXD, FN3K, GREM1, LOC105373352, CUTA, DLL1, TSPAN31, AC091965.1, BCL7B, GTF3C6, ENSG00000220505, PTPRU, MARVELD1,
TMEM40, DNASE2, SLC5A9, BSX, APH1B, AZIN2, HILPDA-AS1, PIWIL1, DEPDC5, ENSG00000227497, PEDS1, MTIF2, GNAT3, H4C16, KRTAP13-5P, GPR63, PRKDC, FBLN5, GABRB1, PPT1, AC233992.3, ANKRD20A11P, RN7SL153P, ENSG00000249266, C5orf46,
LATS1, LRCH3, AL035701.1, AL031674.1, LOC112268198, MCHR1, LOC102724087, LINC02734, FIGN, LINC01300, AC009305.1, AVIL, CORO6, VAV2, RNU6-40P, SMIM26, APBB1, HCRT, CASP9, DDAH1, CXCL16, ENSG00000224467, LRRC75A, SRSF10, B4GALT7,
SYNE2, LINC00574, LOC339685, TEKT2, AP003419.3, LINC00297, FBXO21, ENSG00000228721, IPO8, ZFP69, ARL14EP-DT, CCDC122, NPSR1-AS1, ENSG00000252473, AIG1, NOD2, ENSG00000272154, CAAP1, ENSG00000213560, EFCAB6-DT, RILPL2, PGM5P2, AC006483.2, ENSG00000273734, CDIPT,
ENSG00000257847, COG7, ZNF142, GOT1L1, SNHG11, PREB, KDM4D, CCL26, CCL24, AL162574.1, AC107909.2, MT1F, WNT4, TMEM74, NDUFB3, AATF, HIBADH, OR7E111P, ENSG00000283253, SPACA9, ENSG00000273066, AL121987.1, ELOBP1, RASSF3, RAD51-AS1,
LPGAT1, AC079414.3, FDXACB1, SLC39A9, AC242426.2, DISP3, RPGRIP1, PRPF3, PRDM5, USF3, SCAND3-AS1, NEXN, NADK2-AS1, PLEKHM1, DDX31, AGAP1-IT1, PPIG, ENSG00000232044, WDR77, TCF4, ENSG00000273331, R3HCC1, LINC01203, RIN3, ENSG00000249129,
ADAD1, ENSG00000272053, ENSG00000265574, SRGAP2, PPTC7, CITED1, AL137246.1, GLTP, TCF12, ENSG00000214051, HSPA2, AL500522.1, LOC100419806, THAP1, CLIP3, LYSMD2, SPATA17, MCEE, MIR4434, RNA5SP215, RN7SL483P, DSC3, KLHL36, MIR760, KCTD20,
PCMT1, FXYD2, CYP11A1, PRICKLE3, NAP1L6P, SMU1, NSUN5, GEMIN5, AC100793.2, HSCB, FBXO38, ENSG00000227261, AC073288.2, ASCC2, SH2D4B, CACNA2D4, KSR1, BTG3-AS1, RNA5SP445, PIDD1, PEX3, AC013472.2, LRWD1, USP21, ENSG00000275227,
SARNP, LINC02372, SMYD4, COBLL1, AL161756.1, NDUFA5, FER, MSMP, ANKRD23, DZIP1, ERLEC1, KIR2DL1, PHACTR2, ENSG00000236349, CFAP161, ENSG00000248511, MIR4500HG, CHD6, GALNT9, UXT-AS1, TRBJ2-5, CCDC24, ENSG00000179967, RGS3, HSF4,
AC104662.2, MDGA1, ENSG00000213790, ENSG00000230465, SNORA61, ENSG00000237854, PPM1D, H4C8, ENSG00000240132, AC009086.2, DPP9, FIS1, ENSG00000271500, RASA1, MAP3K5, PCDHA5, NFATC4, SLC51A, ENSG00000254733, CLEC10A, RPS6, LOC100421674, JOSD1, SZT2, TRPA1,
MLH1, ENSG00000272389, SUZ12, CRYZL2P-SEC16B, ADORA2B, RNY4P29, PRELID3A, MAGT1, PCSK6, MME, RNU6-862P, RAPGEF1, PI4KB, SNX3, PASK, C3orf52, RAB3C, ISOC1, LOC100132172, LRRC8C-DT, ANKRD36B, IFT74, LOC124901196, RNA5SP237, SP6,
ASIC2, DNAJC11, TRBV7-3, AC130324.2, GFER, PPP2R5E, BICRAL, LINC03041, AC078776.1, SETD9, ENSG00000226856, AC245519.1, BRWD1, SOS1, ENSG00000204060, NBPF1, AL049536.1, MIR1302-3, LOC124906145, AL138831.1, SEPTIN9, DIPK1A, CATSPERQ, MIR449C, EFEMP1,
RN7SL308P, VDAC3, RNU6-8, MIR1293, FXN, AL157414.1, SCPEP1, BSNDP4, SIDT1, MIR762HG, LINC01366, LOC124902280, POLK, CEP63, AL450992.1, ODR4, WNT5B, SPAG16, AC007637.1, GLRB, ENSG00000244239, ENSG00000280312, REPS1, UBR7, SH2D6,
KRT18P57, COX16, ENSG00000267180, NACA2, DMRT2, THOC3, RASAL2, RNA5SP272, OTOP3, FKRP, RIOK2, FAM131B-AS2, HNRNPKP3, RIF1, CROCCP2, CD2BP2, NBPF12, SH3BP5L, ENSG00000220745, AUH, ERCC1, ORAI1, DNAJC1, TEX101, MAPK8,
DERL1, BTBD16, FAM53B-AS1, SPECC1L-ADORA2A, PATL1, GPR85, ILDR1, ACAD10, MRPL13, RTF1, AADACP1, YIF1B, KCTD17, RNU6-780P, DCUN1D4, ENSG00000237758, TAFA4, AC099753.1, AL034548.1, PRMT5, TMBIM7P, LINC00601, USP49, ASB16-AS1, RNVU1-21,
PSMG2, ZKSCAN5, MGAT5, RAC1P7, NR1D1, RNFT2, MTHFSD, EFCAB12, TAX1BP1, MRPL11, ENSG00000264164, KIAA0513, CDHR3, PRAM1, NINJ2-AS1, NECAP1, ENSG00000254555, TTLL3, ENSG00000271040, AC105275.2, DSP, MBLAC1, VWA3B, ARMC2, HIRIP3,
ATP11A, TMED4, AC040934.1, ENSG00000232241, AC239800.2, CSDE1, ENSG00000253242, CORO1C, BBS7-DT, DSE, SORBS1, DNAAF6, AL353622.2, ENSG00000280187, CHGB, ENSG00000235964, KDM5A, ENSG00000269473, TMEM80, DNAJB11, AC007656.2, PHKB, ROM1, TOB1-AS1, AC027808.2,
RAI2, ENSG00000242411, AKAP11, USP33, DDX20P1, VPS54, AC069213.1, ENSG00000258679, RNA5SP490, MIR340, DNAH8, SERINC3, SNRPF, UBXN4, ENSG00000214900, POLG, ANKRD54, SLC41A1, CEP250, PGAM1P13, XPO1, SLC43A3, B4GAT1-DT, PET117, F11R,
CDC37L1-DT, ENSG00000245526, HINFP, MIR3591, LRRC8E, TPM1, AC005920.4, SLC35A4, ENSG00000243304, RNA5SP530, OTULINL, EPAS1, GUSB, ZNF25-DT, LONP1, N4BP2L2, REPIN1, SHLD3, ENSG00000225407, SNX24, MED25, PTK7, ISYNA1, ENSG00000268790, XNDC1N,
BORCS5, OLFM3, COMMD3, PJA2, SNORD71, AL133232.1, SGCB, ENSG00000255519, AC114489.1, RIOX2, PAFAH1B2, ZNF398, AC100791.1, AC068025.1, PFN2, PPP4R2P5, LOC100130357, ENSG00000251187, FRMD6-AS1, ZNF438, STK31, ZNF12, UPF3B, EPC1, ZNF562,
MTND2P40, ENSG00000249843, ENSG00000249986, RTBDN, ACOXL, HNF4G, FCRLB, ADAMTS7, ENSG00000234515, UBE2O, FOXO3, KLHL24, LOC100422622, WDR27, USP38, COPS2, NUCB2, AC131212.1, NDUFA6, ABCG1, LOC101930276, RPL17P39, LOC101927896, LINC01699, CDK5RAP3,
AC005730.3, RDH10, RASSF7, GMPPA, TPD52L2, ABCF2, ENSG00000243802, PDE7B, TMEM35B, PARD3, AC079298.1, ZDHHC20, TMEM243, PPP1R3C, FLVCR2, RNA5SP443, RETREG2, RNU6-492P, BNC1, LRRC37A3, HASPIN, ESD, STIM2, NIPAL1, ENSG00000250519,
ABCB10, MRPL39, NSMCE1-DT, ARHGAP1, SLC4A7, NR2E3, MTM1, PKP3, GTPBP3, PGPEP1, SLC60A2-DT, PARP8, AC008761.2, SIGLECL1, CAB39P1, PWWP2A, MGAM, MTDHP3, ING2, LINC01116, TEPSIN, LINC02028, ENSG00000257599, DNAI4, PRSS36,
ENSG00000236580, MRPL44, MPHOSPH6, TPTEP1, ENSG00000240246, COPS9, AL138812.1, KDM6A, B3GNT4, NDUFS1, ENSG00000228252, NOA1, DCTN6-DT, ENSG00000234627, ZFYVE16, QSER1, LASP1, TWSG1-DT, ZNF548, LOC100421202, ENSG00000231265, KRTAP10-7, MIR4746, NARS2, LENG8-AS1,
RAG2, ENSG00000236713, ENSG00000242337, CARD11, MYH11, ENSG00000234457, BAALC, PPP1R16A, ZNF692, COPZ2, GABARAPL1, KIAA1191, SH3BP5, AC016396.2, NRDC, RNU6-841P, COIL, LINC02068, HSPB1, NDUFB7, BRD1, RNASEH2C, LYRM2, CNBD1, RNU6-627P,
ENSG00000233915, PSMB6, AP006621.4, AC004053.1, FADS6, SLC2A11, PDHA2, COQ3, ERN2, TPRG1LP1, NANOG, MRPS14, ENSG00000254114, PUS7L, ENSG00000214743, SYT12, CXCR4, NRBP1, ZCCHC8, HPS5, CTAGE7P, PPIP5K2, SP9, ENSG00000282995, UBE2K,
LRRC2, RNF122, SYCP2, RRP8, ENSG00000240265, PPP4R1, MMP7, AFG3L1P, LINC01447, EMC9, NOL4L, AL392172.1, ENSG00000234782, RNA5SP67, AC124784.1, RNU6-4P, MACROD1, FN1, VPS13C, ANGPTL7, RN7SL111P, FBN2, NR1I3, CETN3-AS1, ENSG00000213069,
CD83P1, ZNF568, AKR1B1, CEP85, ISLR2-AS1, EED, ZNF500, UNC119B, MINDY2, ENSG00000278055, RPL36P6, IL17RA, RN7SKP33, SEPTIN14, ENSG00000188459, PRKG1-AS1, UGT1A7, PENK, ENSG00000267512, ATP5MGL, MTCO3P16, BPIFA3, COPB2-DT, BBS10, APOH,
SPTLC1, PLAC8, SLC9A5, KPNA1, TANK, AC135050.1, GART, AP1G1, IQCH-AS1, LINC00592, AL162464.1, EPRS1, MYL6B, GAB1, STAT2, SMTN, OLFML2A, RBX1, ADCK1, ATPSCKMT, AKAP1, HUS1, ENSG00000178636, ANK2, DALRD3,
ENSG00000268614, ENSG00000229539, KREMEN1, USP3-AS1, EIF4E, ENSG00000229367, PPAT, BRD8, ENSG00000255292, ITPR1, MIR7851, SUGT1P4-STRA6LP-CCDC180, NIPSNAP3B, RNF32-DT, PALLD, HDAC3, S100A5, IGF1R, DGKB, SLC12A1, NPL, AC005614.1, EFHD1, PANK3, SLC2A10,
AC243547.2, SPATA9, SLC25A13, RNA5SP198, ROCK1, SUSD4, SRSF11, CXCL12, ENSG00000262660, UBXN11, TMEM253, PTCH1, RPL10L, LINC01082, ENSG00000253299, ENTPD2, PCCB, TMEM214, ENSG00000249210, ZC3H10, ARFGAP3, RNA5SP319, DUSP6, FAM20C, MIR1297,
STX3, HMGN1P15, CCL3-AS1, MTA1, RGPD3, LINC01192, MED31, ENSG00000231588, ENSG00000279123, AC015712.1, CA9, ENSG00000251366, DDHD2, UMAD1, ASH2L, GCNT2, AC008742.1, COQ7-DT, ENSG00000227141, BTBD9, SIRAL2, PTPRK, RHBDL1, RNASEH1, HSPA2-AS1,
AL137796.1, CFAP418, SNORD114-24, C1QL1, PIGBOS1, FBXW4, ZNF155, ENSG00000272274, CAMK2G, CLASP1, RPL23AP42, L3MBTL2, HSD52, GSTA4, ABHD16A, ENSG00000260081, RPS14P6, H3P20, INPP5E, SMC6, GAS7, HDAC7, NUP88, ENSG00000241473, POMGNT1,
YEATS4, LIMK2, KMT2C, SEPTIN7P6, LOC124900448, AC022973.4, FRMD4A, LOC124904965, PDE6D, MARVELD2, CLVS1, ENSG00000275785, ITM2C, HAS2-AS1, ANPEP, FGF12, RGL1, VPS13A-AS1, RNA5SP270, RLIM, CDKN1A, PRKN, ENSG00000251485, NOC2LP1, ID2-AS1,
RAB5A, LINC01815, GLYATL1, HBEGF, ENSG00000237380, TMED3, CDK20, BOD1L1, KIF18A, SNORD38A, AAAS, LOC100421386, DNAJC9-AS1, ENSG00000267110, AP002856.1, KBTBD4, HPS1, TRGV1, SMARCE1, NHP2, ESAM, AL139383.1, CENATAC, ACADSB, C18orf54,
ENSG00000223586, TP53RK, WWC1, COX11, CDK12, SNORA73, FIRRM, ECHDC1, LINC00479, ZNF524, RBAK-RBAKDN, ENSG00000279214, AC002091.1, MIOS, ENSG00000246560, RARRES1, LINC01775, ENSG00000224388, MIR4783, MAP7D3, ENSG00000257657, EXOC7, DPM2, GHRHR, PIGR,
CDK5RAP2, AL365436.2, RPN1, ENSG00000259781, MVB12A, ETFRF1P1, VCL, CTAGE16P, YRDC, TMC1, NOL7, MORC1, RAB22A, PKN2, AGGF1P8, AC009812.1, MIR103A2, LNCATV, STAU2, RAB3B, GOLGA4, ZFP37, SLC26A8, ENSG00000241353, HILPDA,
LINC01012, ENSG00000225864, RPL22P19, OLA1, INPP5A, UNC5A, H3P7, CSTF1, COL19A1, AC139149.1, MEIOB, GNAO1, THBS1, IDI1, RNU6-199P, AL022323.2, ENSG00000229291, AC010519.1, RNY3P1, TSC2, ZNF700, ARF5, ENSG00000234159, ENSG00000257830, ZWILCH,
NUS1, C19orf25, DDX5, IQCE, TACO1, SPG21, TACC2, RNASEH1P2, PHKG1, GMPPB, RNU6-1267P, BPNT2, JARID2, EXOC1, TIFA, TTLL11, ENSG00000232259, GEMIN6, ENSG00000259265, SZRD1, SPMIP8, ENSG00000233891, BRD7, RNASEH2B, MRPS16,
SACK1A, GPAA1, SACS, MT-RNR1, RNU6-189P, ADAM3A, NECAP2, ATL1, C1orf122, RPF2, GNL2, ESAM-AS1, RASGRP4, ENSG00000213885, MDK, MMP25, SHH, CELF6, RHOT2, MAN2A2, ANGPTL6, MROH1, MORC2-AS1, NBN, ABHD14A,
LINC01140, LOC100289479, ANTXRL, PKD1L2, NHLRC3, RNA5SP146, AC084082.1, PLB1, NIM1K, TEX15, B4GALT1, ZNF703, ENSG00000254348, ATXN10, KRIT1, USP40, FOXD3-AS1, CLDND2, LIMK1, ZCCHC17, AC007881.2, LOC124906209, CIR1P2, ENSG00000266575, DOK1,
CRTC3-AS1, GP2, KMT5A, CHD4, ENSG00000253454, OIP5, RPL23AP26, HES1, EFHD2, ENSG00000262271, SMIM32, ISY1-RAB43, ENSG00000259358, MBTPS2, LINC01011, TTC28, NPFFR1, C7orf57, B3GALT5, OSBPL1A, ENSG00000257078, ZCCHC2, AKAP17A, AC105137.2, RHOC,
KIFC3, RNU7-27P, DENND2D, KAZALD1, ENSG00000253897, CHODL, BATF3, MED11, SH3RF1, PRR4, NDUFAB1, SKAP2, TUSC3, TLR10, ENSG00000179038, AC105275.1, ENSG00000259115, ENSG00000258186, HMGB3P22, SGMS2, AC090791.1, DPEP3, SMBD1P, MIDEAS, GRPEL1,
ENSG00000236380, VWCE, ATP5MG, MTARC1, NUDT17, ENSG00000231840, SMIM9, LYRM4-AS1, ERICH6-AS1, MRPS7, BRSK2, NPHP3-AS1, JADE1, ZNF804B, PTENP1-AS, GRIN1, TMOD3, UPP1, AC066613.1, INPP4B, RN7SL18P, UTP3, STYXL1, ARPC3, SPG11,
PIGB, BMS1P1, AL162412.1, MIR9-1, MPRIP, CLN8-AS1, CD177, IL17RD, MND1, LOC124900396, SCN5A, BLTP3B, TLE1, SLC50A1, TEX2, RNA5SP426, COLCA1, ENSG00000239569, SAMD9, ACOX1, PCBP1-AS1, PGGHG, TPD52L3, BLK, PCED1B,
TSPYL5, ZNF649-AS1, MARCHF6, ZNF248, C3orf80, DIP2A, ENSG00000258017, TRAF2, NECTIN1, RNU6-121P, WASF2, C17orf113, AL139317.3, NDUFB4P8, ENSG00000225640, AC022034.4, HAGH, MRPL21, LINC00665, HGS, IGLV2-33, AC112512.1, MEIS3P2, TERF1, NEDD9,
MAP4K1, LETM2, TMCC3, ENSG00000203761, ITGAL, RBISP5, GLRX3, AC090607.5, FAM171B, RFX6, ENSG00000250645, ATF5, VSTM2A, ENSG00000212717, DNM1P33, TRIM65, DENND10, ENSG00000258153, HMGB3P6, FBXW8, IRF6, ENSG00000256779, QTRT2, ADARB2, RNF214,
WDR86-AS1, AC106739.1, TVP23B, SYNGR4, TTLL8, ATP7B, FAM50A, KCNH4, ENSG00000228085, ENSG00000283269, AC010327.5, ADH5, ENSG00000234685, SLC35A2, RHOV, ENSG00000256594, COL11A1, ENSG00000280530, FBRSL1, NEFM, SNAP25-AS1, ENSG00000227245, TYW5, ATP13A5, AL135960.1,
RDXP1, IDH3A, RPL23AP91, ENSG00000231154, DKK3, ITPRIP, ADAMTSL4, GORASP1, ABCC9, ACOX3, LRRK1, TXNL4A, DELE1, RPS7, GUSBP1, ATF2, H4C4, MGAT4A, SS18L2, AC008415.1, LOC100507053, AL021878.2, ASAP2, ENSG00000214145, ENSG00000254572,
MTMR14, CYP51A1-AS1, YY1, ENSG00000268869, CDC123, HIP1, UBE2U, MICAL1, CTSB, ADAD2-AS1, KLK12, ALDH18A1, FBXL2, ZNF354C, HGH1, OR1M1, RNU4-50P, TNIK, SDHAP2, MAPK13, KANK2, RNU4-9P, CREB3L4, CHAC1, PIGG,
CKS1B, ENSG00000176043, TICAM1, ENSG00000254088, CGN, DGKG, SFRP1, ENSG00000259251, ENSG00000251445, TRNP1, SUB1, PLEKHO1, OSR1, ZNF850, PCM1, CCHCR1, MAPRE3, ENSG00000255226, GUK1, RAD1, TKFC, SLC7A6, RABGGTA, AC112907.1, FHL1P1,
RMRP, SEC23IP, ENSG00000236928, RN7SL219P, PLEKHH3, ANKRD50, ENSG00000241721, ZNF252P-AS1, ENSG00000280331, RPL3P6, ENSG00000267147, RPS15AP1, KRT20, MIR1285-1, AC135178.4, ATPAF2, IDS, DOK6, SLC12A2, GATA4, ENSG00000232167, YTHDC2, LOC100289037, SDF2L1, TRPM1,
RN7SL587P, ENSG00000250299, ENSG00000236963, BICC1, RNF180, ENSG00000257345, RHOQ, ICMT, AC245187.2, EXT1, LINC01104, H1-2, ZNF425, AP003027.1, HMGB2, AC011466.1, IRAG1-AS1, CCNYL2, TSEN54, AC009159.1, SLC27A4, DDIAS, SRSF2, SERF2, RNU11-6P,
ABT1, WDR11-DT, AC004825.2, SNORA3A, RSAD1, AC010099.4, H3-5, ENSG00000235128, MPV17L2, SLC39A8, IGF2BP3, ENSG00000270604, CAPRIN1, DNM1L, NOL11, SDHAF4, SEMA4G, ENSG00000271309, HAS3, PATZ1, NDUFAF8, PARP1, THBS4, SNAPIN, ENSG00000235042,
LRRC77P, CBX2, AC051619.8, G3BP1, EIF4A1P12, LINC02377, MYO1E, LINC00506, ENSG00000231304, LRCH4, DPY19L3, PAIP2B, ZDHHC19, ENSG00000270098, ENSG00000261299, ENSG00000204860, ENSG00000232624, ENSG00000248278, PLA2G6, ACRBP, PABIR2, ATP5MF, TRDMT1, MAP3K7CL, ATXN2,
PAXIP1, IRS2, ENSG00000269026, CHRNB1, RBM48, CASP7, PLEKHA3, NUP85, NAB2, C17orf100, GPN2, UBE2B, MIR3124, UTRN, AC004584.1, PHF10, ENSG00000237099, MRPL20, PLEKHG5, TRMT1, CCDC181, NT5C2, SH3BP4, LOC124900399, IL16,
MUC3A, TAF9, LY6G5C, TMEM68, RNY4P30, CCNB2, ZNF324, NPHP3, ENSG00000261804, KIAA1328, BATF2, AZI2, LINC01144, POLN, TRBV24-1, ENSG00000276332, F2R, MT1A, ZNF571-AS1, ANKRD11-AS2, RNU6-1299P, RPL36AL, AC002310.4, SLC25A16, AMD1,
KRT80, LINC02140, P4HB, RPL7P10, DHRS1, PCDHGB1, SS18L1, GDNF, PRRC2B, ALDH7A1, OR2K2, AKIRIN1, TIGD2, ENSG00000223403, BLOC1S2, HSPA14, ENSG00000142539, PARD3B, KLHL11, FBXL8, ENSG00000266149, RNH1, TBC1D14, PLCD4, SPP2,
PLSCR1, KCTD18, PEX5L, ENSG00000235088, SNX31, ENSG00000233098, RTRAF, DYNLT2B, LHX1, ENSG00000256950, LRRC37A6P, MCU, AMN1, ZNF451, LOC100288208, NUP214, MOG, ENSG00000254453, EGR4, EML2-AS1, MIR100HG, AC239868.3, CANX, RNF207, LINC00302,
GPR19, ATP6V0B, CFAP184, NCAM2, ZNF14, GRAMD1C, NLRX1, ABCB1, WNT6, GCA, UBE3C, ENSG00000254305, LINC00536, ZNF780A, ERP44, STIL, PPP3CC, ENSG00000244301, NARF, LINC03133, Vault, CHCHD2, CSTPP1, ARIH1, PCBP3,
MYEOV, GBP5, TAB2, ST8SIA4, NOS3, AC024610.2, RGS2, AP001505.1, ENSG00000225931, CROCC, ENSG00000279010, LGALS1, CNTNAP3B, NOTCH1, PSMD3, IDE, ENSG00000257666, CAP1, ENSG00000227205, Z82173.1, CPSF4, RP9P, UBE2C, LOC100419572, HSP90AA1,
ENSG00000254151, BBIP1, MIR4477A, INTS13, PSMD7-DT, MIR5091, EHMT2, ZNF75A, SLC27A2, MRGPRE, ABCF1, ENSG00000279602, AZU1P1, ENSG00000253794, HMGB1, CFB, ARID1A, FAM131C, ENSG00000174028, RPL37A, LEFTY1, TM9SF3, CNTN1, LOC124906350, RASAL2-AS1,
POTEA, AL138962.1, ZNF112, EME1, DPP7, ENSG00000267178, ENSG00000261884, ENSG00000260905, SPEF1, CENPP, AGBL2, RPL10AP9, CHIC1, ENSG00000241532, MT-TG, ENSG00000268669, ZFAND2A-DT, KCNH3, ACTR8, MAPK8IP3, PRLHR, PDIA6, ENSG00000258256, MYO18B, ENSG00000198106,
SP100, ASAP1, DPCD, M6PR, LRRN2, MIR4280HG, PSMC2, EEF1A1, MED21, STK33, SEPTIN2, CES5A, ENSG00000246316, RRP1B, KAT7, TSPEAR-AS1, BBS5, UTP6, ADISSP, CDC20B, ATG10, KRT3, RNVU1-34, PLEKHA6, LNX1,
RPS6P11, PTGES2, ENSG00000236105, ZNF852, MAZ, FHIP2A, RNASEK, H3C12, USP10, IGLV2-23, SSH1, PTHLH, PDE1C, ENSG00000255921, MACC1-OT1, LINC01215, RNA5SP420, USP7P1, LOC124903416, ALOX5, SQLE, ZNF608, NUDT16, SNORA2B, HIF1A-AS3,
IBA57, TRERF1, ENSG00000249271, AP005901.2, RPL9, ENSG00000243915, ZFP90, USP7, OPTN, PNPT1, BOLL, MAP3K21, LYRM9, AC011939.3, ADCY2, BEND6, C1GALT1, ENSG00000197099, ENSG00000272459, ENSG00000228283, COX6CP5, RNU6-174P, SEC24A, WIF1, ENSG00000227376,
LOC100419928, CD5, KDM5B, ZNF532, BCAS3, LRFN2, LY75, ENSG00000185607, ENSG00000261226, ENSG00000272693, AC025766.1, SLC6A2, ENSG00000258633, TRAPPC14, USP21P2, LOC124902596, TPK1, ENSG00000177822, UBA5, ENSG00000250264, PTTG1, ENSG00000237540, FTSJ3, AL451085.1, C14orf93,
SCARA3, AP003471.1, PDPK1, ST3GAL5, MTDHP1, ENSG00000224172, ENSG00000256377, ZNF233, PRDM10-DT, EHHADH, ENSG00000254455, AL157834.1, NGRN, AC099329.2, ITGB1BP1, RNU7-161P, CCT6B, NAV2, RNA5SP283, CEP70, ANAPC4, OR7A19P, SLC37A2, JAKMIP2-AS1, GDPD4,
NSMCE1, P2RX6, RPL7AP78, SF3A2P1, TSLIG3C, NACC2, LOC101927914, GPR158, NUDT5, RNU6-955P, APRT, PLD1, UBE2Q2P1, ENSG00000233751, DOT1L, DPP3, LINC02809, SUPT16H, NUMA1, PSME3, EIF5A2, ALKBH8, RNU6-263P, CETN1, NFIB,
METTL14-DT, ENSG00000264881, MRPL47, PSTPIP2, ZNF519, CCNL1, LINC01429, SP140L, PALMD, IMPA1, ENSG00000243679, ARHGAP40, WNT3, CD160, SLC25A24, RER1, ENSG00000215311, WDR75, AC106028.3, ENSG00000258038, GSN, YPEL2, DIAPH1-AS1, CNNM4, FAF2,
ARHGAP5, GGH, ARFGEF1, TMOD2, TIMM44, C11orf68, TMEM42, RPL31P43, BBS9, HNRNPA1P29, OSBPL3, PHF20, GGACT, CKAP5, PTPN23-DT, CCDC82, ACYP2, PARL, RPS4XP13, RNF38, ENSG00000270799, AC073896.4, PPAN-P2RY11, HK1, LMNB1-DT,
DHRS4-AS1, TBC1D2, MTPN, RPS2P49, DTNB, APTR, PRSS23, PPP1CA, GCHFR, ENSG00000233183, A2M-AS1, AC002480.4, ENSG00000241255, ENSG00000205464, AKAP1-DT, ENSG00000253691, USP31, STOML2, MELTF-AS1, AC144836.1, ENSG00000223896, ENSG00000223475, APOL3, RNF141, MANSC1,
SLC25A44, ATG14, DCTN2, AC016590.1, ENSG00000223813, PWRN3, FCMR, ABCC4, FAM86B1, AC008115.1, VWA2, CNPPD1, MACO1, ARHGEF6, CILK1, PEX16, ADGRA2, LOC105374989, ENSG00000273179, TMEM107, PSMB7, AC117944.1, TGFB1, GPRIN1, BCAS4,
RNF5, ESCO1, SLC12A5-AS1, DDX11L17, NPM1, EOLA1-DT, AMFR, HTR3C, AC110921.1, AL136172.1, SENP1, OST4, ENSG00000215838, AC009269.5, AC093904.1, ENSG00000226803, APBB1IP, ENSG00000256464, AC006058.1, TGFB2, SYCE1, LINC02381, TMEM14A, ENSG00000270475, RBM4,
EIF6, RNA5SP250, IL17C, SLC47A1, MN1, RN7SL376P, ENSG00000257953, TMEM30A-DT, ENSG00000267640, MGAT4C, ZBTB41, ZSCAN16-AS1, RN7SL394P, DKC1, GALK1, PAOX, TRPS1, PSMA4, AC079949.1, UTP25, ATXN2L, PIEZO2, SMG7, TENM2, TEX22,
GSK3B, TCF20, WDR48, ENTHD1, TMCO2, TMEM11-DT, FYTTD1, GSDMC, FASTKD2, TRBJ2-4, CSF1, RNA5SP278, LGI3, TBC1D25, ANO3, ZNF391, CAP1P2, MIR9-1HG, AP2S1, PCNX4-DT, AL355810.1, ENSG00000176659, FPGT-TNNI3K, CRISPLD2, ENSG00000263682,
BMPR2, TDRKH-AS1, PCSK4, PGM1, EFNA4-EFNA3, HACD4, PLEKHF2, LOC105370993, STX4, IGBP1, ENSG00000189089, UBE4B, ENSG00000250560, SOS2, ZNF200, AKTIP, PPP2R2C, ENSG00000276087, RNU6-1290P, ENSG00000250309, ENSG00000223436, LOC124904039, MIR668, GPD2, MIR5571,
PLPBP, BIRC5, TM4SF19, COG6, KRT8P49, AC069542.2, CMC2, ENSG00000255254, RITA1, CAPN12, SP5, ANXA4, ENSG00000226557, RNA5SP482, N4BP3, TAPBPL, LOC102724768, DDX27, NSUN2, ENSG00000272980, ANKS3, RNF113A, AC063976.1, FAM149B1, LOC105371773,
MRPS15, AC127522.1, CLDN23, ENSG00000233020, LCOR, ENSG00000272967, ENSG00000251405, LINC00606, KCNH1, SPATA33, LBX2, ENSG00000226074, ENSG00000223511, STK36, ENSG00000258193, DVL3, TMEM170A, SCYL3, IMPDH1P10, COG3, ENSG00000245322, ENSG00000234771, GRID2, DNAH5, ENSG00000235500,
ELOA-AS1, RNA5SP419, TBC1D8-AS1, DUS1L, ENSG00000279586, TMSB4XP3, GAB2, ENSG00000224238, ENSG00000283186, CYFIP1, PPP2R5C, RAB31, ENSG00000227882, MED17, LOC124900369, AC103952.1, ENSG00000234336, AC074135.1, ENSG00000231503, FERMT1, RNA5SP183, SMS, STEAP3, LINC01750, ELF2,
AL590787.1, AL158151.3, DNMT3B, OTUD4, CANT1, UBE2L6, RND3, COA6, RN7SL541P, LGALS8, TTBK2, UBE2J1, ENSG00000275756, ZMAT2, NIPSNAP2, TFRC, CATSPERD, DDX49, TMEM184A, ENSG00000251593, SOX6, ENSG00000239614, AC022915.3, SSTR2, ENSG00000280161,
CDH11, ENSG00000215317, C3, ARB2A, TCP1P3, FLT3, MPHOSPH10P1, FREM3, TMEM9B, RN7SL625P, SMAD5, FGFRL1, ENSG00000233747, FAM107B, LOC101929270, FIP1L1, CEP131, ARHGAP45, EPHA3, RAB40C, RNA5SP368, ATOSA, ACOT2, GATC, CMBL,
CRK, PTH1R, AL117332.1, SRSF1, ENSG00000229590, CECR2, MTX1, OTUD3, ENSG00000253582, AP001453.1, RTN4, EXOC2, AC005342.1, ITGB8-AS1, PHYH, SLC25A25, ENSG00000270889, ENSG00000229365, ENSG00000213987, ENSG00000214289, LOC124900198, SGSM1, GDPGP1, PRELID2, TSTD3,
ZDHHC11, NCK1-DT, CFAP298, GAR1, CBFA2T2, RRP36, BBS2, MIR4716, NDEL1, OPRK1, RN7SL67P, ENSG00000100101, RRBP1P1, CCNO, LOC101926956, TRIM47, C1orf162, CEACAM22P, APMAP, KLK2, TAF1B, VRK2, STXBP3, CLCN3, AMZ2,
VSTM2L, ZRANB2-DT, TMEM232, AC122694.1, TEX261, CPTP, TIPE3, DDX39A, AC067930.1, ZRANB2, UBE2H, TBC1D12, THRSP, RC3H2, COX10-DT, EIF2B1, RC3H1-DT, MRPS17, TMEM176B, ERG, ENSG00000283197, TPMT, IKZF1, CYP24A1, UBE3D,
UPF3A, ENSG00000261130, ZNF674, RUFY3, AC243571.2, LOC124900382, SREK1IP1, SGSM3, RPL15, C2orf68, AC007100.1, GALNT8, C1orf56, CGAS, ENSG00000255515, RNA5SP29, ZNF138, ENSG00000225122, CTSL, RRM2B, AC015849.4, CCDC78, AL139123.1, USP54, FAM161A
